Organism: Homo sapiens
Source: Harmonizome dataset GTEx Tissue-Specific Aging Signatures
Set type: tissue sample
Association: gene-tissue sample associations by differential expression of gene across tissue samples
Measurement: gene expression by RNA-seq

Increased expression (250):
EDA2R, PTCHD4, SPATA18, DDB2, MIR34AHG, FMO3, PHLDA3, FCHSD1, CPXM2, DUXAP8, GDF15, ENO2, WNT2B, SCARB1, IDUA, HTRA1, TRIM22, LTBP2, SPATA6L, IRF3, SFI1, EPOR, PLEKHH2, CLSTN3, DVL2,
MRNIP, MYO15B, TNFSF13B, ARHGDIG, TMEM91, FBF1, TRAF3IP2-AS1, MST1, SORBS3, TMEM54, RBP5, NLRP1, TCIRG1, PDIA2, CEROX1, NOX4, CDK5RAP3, CDK3, RHPN1, LIPH, GRAMD1C, NME3, DNM1, SLC5A10, INVS,
DNAH1, HPS4, NADSYN1, RPH3AL-AS1, ZNF225-AS1, LZTS2, SLC26A11, RGS11, AZIN2, KAT2A, ZNF506, PHLDB3, ANKRD13D, LEMD2, TNFRSF10C, ZNF83, NUPR1, FER1L4, CCNL2, SYCE2, SLC6A12-AS1, NBL1, RBM5, FLT3LG, BBLN,
C2, EPS8L2, PRSS53, XRCC3, WDR27, BMP4, SYNGAP1, ANKMY1, CDRT4, GHDC, RFNG, ARSA, RGL3, PCDHB7, LRRC75B, TNFRSF14, ST6GALNAC6, APOC1, ING5, MDK, SNORC, ARHGAP22, ROBO3, ALOX12-AS1, TTLL3,
C2orf92, SLC25A29, RAB24, RABL2A, EBF4, AP1G2, LRP1, LMO3, TBC1D2B, INF2, PGGHG, SOCS2-AS1, ADAMTS10, CDC42EP5, SGSH, KSR1, IL15, NLGN2, LINC02145, MYL5, PCNX2, ANXA2R-AS1, ARHGAP33, AKNA, SSH3,
IFT20, PFKL, PHF1, CYP1B1-AS1, JPX, LENG8, MXRA8, NEIL1, ZMAT3, DRD4, C1RL-AS1, CXCL14, PRKRIP1, CAMKK1, FBXL8, HTR2B, PPM1M, ABCG2, USP35, ZNF276, FIRRE, LOC107985433, GGT1, SELP, SLC38A10,
ABCA10, SNX33, CCL28, ZDHHC1, GNLY, KCTD13, ABCD4, SH3GLB2, GATAD1, FAM193B, LMF2, MBOAT7, MFF-DT, TBX19, RNF166, ACKR2, TTC7A, TGFB1, CCDC85B, DDAH2, ETV5, TMEM255B, AGAP4, LRP3, CP,
TBC1D10C, SLC5A4, CEP164, DNASE1L3, PDLIM2, RRN3P2, CFAP91, HOXB-AS1, NBEAP2, XG, ARHGEF1, PLXNB2, ESPN, PCDHB9, PALM, PARD6G-AS1, CCDC78, LPCAT1, SGSM2, ZNF117, PCED1A, HES7, COL8A2, BBC3, HAUS7,
NPHP3, NPDC1, POFUT2, ITGBL1, HSD17B14, MNMIP1, EXOC3L4, CSF3R, ANKS3, MZF1, PLCG1, P3H3, CACNA1F, NPHP4, BOC, CDK9, ZDHHC8, LINC00632, ZNF160, HEIH, POU6F1, ABTB1, LINC01176, ZMIZ1-AS1, CDAN1,
C1RL, WBP1, DXO, CCNG2, SPTBN2, KCNC4, FMNL1, WDR90, NPIPB11, SLC25A37, TNFSF12, BRAT1, RHBDD2, LINC01426, CYP27A1, COMP, MINDY4, PLPP5, CTSK, FAM229A, ABCA6, NRBP2, AGAP9, CA5B, ANKRD10

Decreased expression (250):
TSLIG3B ISCA1 MOB4 MRPS35 MRPS18C MAP2K4 TRMT10C ACTR10 DDX1 MTCH2 PLGRKT TOMM70 MRPS22 CYCS MRPL1 VTA1 GRSF1 LYPLA1 PPP2CA DYRK1A GSK3B TUSC3 NUDT19 MRPL35 MTMR9
PEX13 UPRT ZNF518B GFM1 LACTB2 MRPS30 AIMP2 SDHD HBS1L COX10 RAB2A TIMM17A ELOC SLC38A1 MRPL15 MICU2 PSMA3 ATP5PB ANAPC13 MAP3K20 FASTKD2 MAIP1 MAP1LC3B HSPA9 LRPPRC
PRDX3 FASTKD5 CALM2 RNF14 VBP1 MRPS28 UBE2A ARL8B ATXN7L3B PDHA1 ABCD3 PPP1CC COPS3 FAM168B UCHL5 PPIF MMADHC FDX1 RAB10 NDUFA5 AMD1 IMPA1 WWP1 SUCLA2 RRP15
NCOA4 HIGD1A SLC16A1 CHAC2 CLPX CAPZA2 MRPL44 PDSS1 NIBAN1 OPA1 PCMT1 ETNPPL TXNL1 NARS1 PDE3A PTDSS1 DLD TSFM COPS5 SUCLG2 TFB2M CALM3 MRPS16 LSM5 PPP2R2C
YWHAG GHITM ATP5MC3 MRPS9 UBE2D1 MRPL3 STRAP CISD1 MTX2 SMIM13 KIFBP AURKA UBE2N CXADR PSMD1 APOOL MRPS17 UBE2G1 TAX1BP1 CSNK2A1 KLHL41 UQCRFS1 PDHB PPP1R8 RBM18
TSPYL1 KPNA4 CCT8 TSPAN12 TIPRL TP53INP2 IPO7 TECRL ADSL USP38 MIOS SUB1 PSMC2 MRS2 AKTIP SDHC FH CUL3 WBP4 CRIPT RAB18 TIGAR PITHD1 ATP1B1 PCYT1A
TSPYL5 VDAC1 NDUFS1 ACADM EARS2 LANCL2 POPDC1 CLCN3 MRPL47 NADK2 DLAT ISOC1 MRPS14 BCAP29 PRKAR2A ACOT13 CS MRPL30 AASDHPPT EIF4G2 FKBP3 YWHAE CDC5L PDHX PLAA
ATP5F1C CCDC43 MRPS10 TSN MRPL50 NDUFAF4 BCAS2 SLC9A6 AIFM1 DAP3 PGM1 MRPS31 UBE3A GTPBP8 MRPL39 HCCS GCLM SRRD ADAM23 OPA3 PREP PSMA2 TMX2 AP5M1 ME2
NUDT15 VDAC2 ALAS1 IMMT OLA1 CUL2 ECPAS RANBP6 RALA ZFAND6 DNAJA2 PSMD14 USP10 TXNDC9 DCAF6 LMOD3 ANK3 REEP5 UBA3 LRP12 ASF1A NDUFAF1 ARHGAP5 DNM1L ATP5F1B
TIMM23 METAP2 ETFDH SYAP1 NDUFA9 CHCHD3 POLR3F TMEM70 NDUFB6 ECHDC1 COQ2 TMEM117 TATDN3 ATP6V1D SSBP1 CYRIB CITED2 DCTN4 NCEH1 UQCRC2 GLO1 USP14 COP1 FAM120A AKAP6

Gene set: GTEx Heart 20-29 vs 70-79
aging signature described by "GTEx [Tissue] [Background Age] vs [Sample Age]" (Genotype Tissue Expression)
